Compound: phentolamine
Species: Homo sapiens
Database: DrugCentral

Targets (18):
- KCNH2 (potassium voltage-gated channel subfamily H member 2): pKi 4.784; ion channel
- HTR2B (5-hydroxytryptamine receptor 2B): pKi 5.616; gpcr
- ADRA2C (adrenoceptor alpha 2C): antagonist; mechanism of action; pKi 8.08; gpcr
- SCN3A (sodium voltage-gated channel alpha subunit 3): pIC50 5.08; ion channel
- SIGMAR1 (sigma receptor chaperone 1): pIC50 6.26; membrane receptor
- HTR1A (5-hydroxytryptamine receptor 1A): pKi 5.667; gpcr
- NISCH (nischarin): pKi 7.94; membrane receptor
- CYP2D6 (cytochrome P450 family 2 subfamily D member 6 (gene/pseudogene)): pIC50 5; enzyme
- SCN2A (sodium voltage-gated channel alpha subunit 2): pIC50 5.08; ion channel
- ADRA2B (adrenoceptor alpha 2B): antagonist; mechanism of action; pKi 8.12; gpcr
- HRH1 (histamine receptor H1): pKi 5.398; gpcr
- HTR2A (5-hydroxytryptamine receptor 2A): pKi 5.609; gpcr
- SCN1A (sodium voltage-gated channel alpha subunit 1): pIC50 5.08; ion channel
- ADRA1A (adrenoceptor alpha 1A): antagonist; mechanism of action; pKi 8.39; gpcr
- ADRA1D (adrenoceptor alpha 1D): antagonist; mechanism of action; pKi 7.71; gpcr
- ADRA2A (adrenoceptor alpha 2A): antagonist; mechanism of action; pKi 8.77; gpcr
- HTR2C (5-hydroxytryptamine receptor 2C): pKi 6.684; gpcr
- ADRA1B (adrenoceptor alpha 1B): antagonist; mechanism of action; pKi 7.32; gpcr
